ZNF280D (zinc finger protein 280D) (part 1 of 2)
Homo sapiens, GTRD 20.06

Method: at least one ChIP-seq meta-cluster of the factor in the promoter, -1000 to +100 bp from the transcription start site

Bound genes (5622):
A2M-AS1, AAAS, AAGAB, AAK1, AAR2, AARS1, AARS2, AARSD1, AASDH, AATF, ABCA11P, ABCA2, ABCA9-AS1, ABCB10, ABCB8, ABCC11, ABCC13, ABCC2, ABCC3, ABCC5, ABCC5-AS1, ABCD3, ABCD4, ABCE1, ABCF2,
ABCF3, ABHD10, ABHD13, ABHD14A-ACY1, ABHD14B, ABHD3, ABHD5, ABI1, ABR, ABRAXAS2, ABT1, AC002310.2, AC002310.4, AC004053.1, AC004771.4, AC004908.2, AC005256.1, AC005342.1, AC005523.1, AC005696.1, AC005908.2, AC006213.2, AC006238.1, AC006441.1, AC006483.2,
AC007029.1, AC007881.3, AC007950.2, AC008403.3, AC008438.2, AC008686.1, AC008738.1, AC008897.2, AC009097.4, AC009118.2, AC009133.4, AC009163.7, AC009403.2, AC009961.1, AC010201.1, AC010319.3, AC010327.5, AC010336.1, AC010504.1, AC010761.2, AC010761.5, AC010761.6, AC010976.1, AC011445.2, AC011481.1,
AC011601.1, AC011815.1, AC012313.7, AC012313.9, AC015795.1, AC015802.4, AC015849.2, AC015912.3, AC016027.1, AC016257.1, AC016738.1, AC020656.2, AC020659.2, AC020910.5, AC022364.1, AC023509.3, AC023790.2, AC023794.6, AC024575.1, AC025766.1, AC026191.1, AC027644.3, AC034102.3, AC053503.5, AC067930.1,
AC068205.2, AC068389.2, AC068473.5, AC068724.1, AC068831.6, AC073842.2, AC073957.1, AC074032.1, AC079305.1, AC079305.3, AC079949.1, AC079949.2, AC080013.5, AC083843.2, AC084018.1, AC087388.1, AC090607.5, AC090844.2, AC092142.2, AC092675.1, AC092941.1, AC092941.2, AC092944.1, AC093249.2, AC093503.1,
AC093620.1, AC093904.1, AC096920.1, AC097532.2, AC097641.2, AC098850.2, AC099343.2, AC100778.3, AC100791.2, AC103952.1, AC104564.4, AC104662.2, AC105020.6, AC105137.2, AC106028.2, AC112220.2, AC112236.2, AC114956.3, AC116021.1, AC118553.1, AC118755.2, AC120114.2, AC125494.1, AC127002.2, AC128709.1,
AC129492.2, AC133550.3, AC133552.5, AC134349.1, AC135048.3, AC135178.4, AC137630.3, AC139530.1, AC145207.2, AC145285.3, AC145285.6, AC231533.1, AC242426.2, AC242426.3, AC243571.2, AC245014.3, AC245052.1, AC254633.1, ACAA2, ACAD10, ACAD8, ACAD9, ACADM, ACAT2, ACBD4,
ACBD5, ACD, ACIN1, ACLY, ACOT13, ACOX1, ACP1, ACP2, ACP6, ACSL1, ACSS2, ACTB, ACTL6A, ACTN1, ACTR1A, ACTR1B, ACTR2, ACTR6, ACTR8, ACY1, AD000671.3, ADAM10, ADAMTS7P4, ADAP1, ADAP2,
ADAR, ADAT1, ADAT2, ADCY3, ADCY7, ADD3, ADD3-AS1, ADGRE5, ADGRF3, ADGRF4, ADGRL1-AS1, ADGRV1, ADIPOR2, ADO, ADPRHL1, ADPRM, ADRA1A, ADRM1, ADSL, ADSS2, AEBP2, AF111167.1, AF129075.2, AF213884.3, AFF1,
AFG2A, AFG2B, AFTPH, AGA, AGAP2-AS1, AGFG2, AGGF1, AGPAT1, AGPS, AHCY, AHCYL1, AHCYL2, AHNAK, AHRR, AHSA1, AHSA2P, AIG1, AIMP1, AIMP2, AIRIM, AJUBA, AK2, AK6, AK9, AKAP10,
AKAP2, AKAP3, AKAP8, AKIP1, AKIRIN2, AKT1, AKT2, AKTIP, AL020996.1, AL021878.2, AL031432.3, AL031665.2, AL034428.1, AL049780.2, AL080276.2, AL109811.4, AL121672.3, AL121759.2, AL121761.1, AL121790.2, AL121820.2, AL121944.1, AL133551.1, AL136301.1, AL137796.1,
AL137856.1, AL138760.1, AL138762.1, AL138831.1, AL138831.2, AL139035.1, AL139099.4, AL139412.1, AL157813.1, AL160291.1, AL161937.1, AL162171.1, AL353708.3, AL354707.1, AL355490.2, AL356019.1, AL356441.1, AL356488.2, AL356859.1, AL357314.1, AL358472.4, AL359878.1, AL360012.1, AL360270.3, AL449423.1,
AL451042.1, AL512604.3, AL513211.1, AL590787.1, AL627171.1, AL645608.1, AL645941.1, AL672277.1, AL691403.2, AL691482.3, ALAD, ALAS1, ALDH18A1, ALDH1A2, ALDH3A1, ALDH4A1, ALDOA, ALG1, ALG10, ALG10B, ALG13, ALG14, ALG2, ALG5, ALG8,
ALKBH1, ALKBH2, ALKBH3, ALKBH5, ALKBH6, ALKBH7, ALKBH8, ALS2, AMBRA1, AMDHD1, AMER1, AMN, AMN1, AMOTL2, ANAPC10, ANAPC13, ANAPC2, ANAPC5, ANGEL2, ANKAR, ANKFY1, ANKIB1, ANKMY2, ANKRA2, ANKRD11,
ANKRD12, ANKRD13A, ANKRD13C, ANKRD17, ANKRD24, ANKRD40CL, ANKRD42, ANKRD42-DT, ANKRD49, ANKRD54, ANKRD55-AS1, ANKS3, ANKZF1, ANP32E, ANXA2, ANXA4, AP000347.2, AP000781.1, AP001107.3, AP001160.3, AP001363.2, AP001412.1, AP003419.3, AP005137.2, AP005329.3,
AP1AR, AP1G1, AP1G2, AP1M1, AP2A1, AP2M1, AP2S1, AP3S1, AP3S2, AP4E1, AP4M1, AP5M1, AP5Z1, APBA3, APBB3, APEH, APEX1, APH1A, API5, APIP, APLF, APOLD1, APPBP2, APTX, AQR,
ARAP1, ARB2A, ARCN1, AREL1, ARF4, ARF5, ARFGAP3, ARFGEF2, ARFIP1, ARFIP2, ARHGAP1, ARHGAP11A, ARHGAP11B-DT, ARHGAP12, ARHGAP18, ARHGAP19, ARHGAP19-SLIT1, ARHGAP26, ARHGAP32, ARHGAP5, ARHGEF1, ARHGEF37, ARHGEF38, ARHGEF9, ARID1A,
ARID2, ARID3B, ARID4A, ARK2N, ARL13B, ARL15, ARL2BP, ARL3, ARL5B, ARL6, ARMC1, ARMC10, ARMC2, ARMC5, ARMC8, ARMH1, ARMH3, ARMH4, ARNT, ARPC1A, ARPC3, ARPC4, ARPC4-TTLL3, ARPC5L, ARPP19,
ARRDC1, ARSK, ARV1, ASAH1, ASAH2B, ASB16-AS1, ASB8, ASCC1, ASCC3, ASF1A, ASF1B, ASH1L, ASH2L, ASNS, ASTE1, ASXL1, ATAD2, ATAD3A, ATAD5, ATAT1, ATF1, ATF2, ATF4, ATF5, ATF6,
ATF6-DT, ATF7, ATF7-NPFF, ATF7IP, ATG101, ATG12, ATG14, ATG16L1, ATG2A, ATG4A, ATG4C, ATG5, ATG7, ATG9A, ATN1, ATP10B, ATP10D, ATP13A1, ATP13A4, ATP2B4, ATP2C1, ATP5F1A, ATP5F1B, ATP5F1C, ATP5F1D,
ATP5MC2, ATP5MC3, ATP5MF, ATP5MF-PTCD1, ATP5MJ, ATP5PF, ATP5PO, ATP6AP2, ATP6V0B, ATP6V0D1, ATP6V0D1-DT, ATP6V1C1, ATP6V1E1, ATP6V1G1, ATP6V1G2, ATP6V1G2-DDX39B, ATP6V1H, ATP8A1, ATP8B1-AS1, ATPAF2, ATPSCKMT, ATR, ATRAID, ATXN2L, ATXN7L1,
ATXN7L3, AUP1, AURKA, AURKAIP1, AVL9, AXDND1, AZIN1, B3GALNT2, B3GAT3, B3GNT3, B4GALT1, B4GALT3, B4GALT7, B4GAT1, B4GAT1-DT, B9D1, BABAM1, BABAM2, BACC1, BACE1, BAG4, BAHCC1, BANF1, BANP, BAX,
BAZ1B, BAZ2A, BAZ2B, BBOF1, BBS1, BBS4, BBS7, BBS7-DT, BBS9, BBX, BCAR3, BCAS2, BCCIP, BCDIN3D, BCDIN3D-AS1, BCKDHA, BCKDHB, BCL2L12, BCL2L13, BCL2L2, BCL2L2-PABPN1, BCL6, BCL9, BCL9L, BCORL1,
BDH2, BDNF-AS, BDP1, BECN1, BEGAIN, BET1, BFAR, BHLHE40, BICRAL, BIN1, BIN3, BIRC2, BIRC5, BIVM, BLM, BLOC1S2, BLOC1S3, BLOC1S5, BLOC1S5-TXNDC5, BLVRB, BLZF1, BMF, BMS1, BMS1P4, BMS1P4-AGAP5,
BOD1, BOD1L1, BOLA1, BORA, BORCS5, BORCS7, BPGM, BPNT1, BRAF, BRAP, BRAT1, BRCA2, BRD2, BRD3, BRD8, BRF2, BRI3, BRK1, BRMS1, BRPF1, BRWD1, BSCL2, BTAF1, BTD, BTF3,
BTNL12P, BTRC, BUB1B, BUB3, BUD13-DT, BUD23, BUD31, BX284668.6, BZW1, BZW2, C11orf58, C11orf65, C11orf71, C12orf43, C12orf76, C14orf93, C15orf40, C15orf61, C15orf62, C17orf100, C17orf58, C17orf75, C18orf32, C19orf25, C19orf44,
C19orf47, C19orf53, C1D, C1orf174, C1orf21, C1orf220, C1orf226, C1orf35, C1orf74, C1QTNF6, C22orf23, C22orf46P, C2CD2L, C2CD3, C2CD5, C2orf42, C2orf92, C3orf38, C3orf52, C4orf36, C4orf46, C5orf15, C5orf52, C6orf120, C6orf52,
C6orf62, C6orf89, C7orf25, C8orf44, C9orf43, C9orf72, CA5BP1, CAAP1, CAB39L, CACNA2D4, CACTIN, CACUL1, CACYBP, CAGE1, CALCOCO1, CALCOCO2, CALM2, CALM3, CALML4, CALR3, CALU, CAMKMT, CAMLG, CAND1, CANX,
CAP1P2, CAPG, CAPN10, CAPN8, CAPRIN2, CAPS2, CARD8, CARD8-AS1, CARF, CARNMT1, CARS2, CASC3, CASD1, CASP2, CASP9, CATSPERD, CATSPERG, CAV1, CAV2, CBFB, CBR4, CBX8, CBY1, CCAR1, CCAR2,
CCDC102B, CCDC107, CCDC117, CCDC12, CCDC121, CCDC124, CCDC134, CCDC138, CCDC14, CCDC142, CCDC146, CCDC15, CCDC150, CCDC159, CCDC163, CCDC167, CCDC174, CCDC18, CCDC186, CCDC191, CCDC192, CCDC25, CCDC28A, CCDC28A-AS1, CCDC30,
CCDC38, CCDC47, CCDC51, CCDC59, CCDC61, CCDC66, CCDC77, CCDC82, CCDC86, CCDC87, CCDC88A, CCDC88C, CCDC9, CCDC91, CCDC97, CCDC9B, CCM2, CCN1, CCNA2, CCNB1, CCNC, CCND1, CCND3, CCNDBP1, CCNG1,
CCNG2, CCNH, CCNI, CCNK, CCNT1, CCNT2, CCP110, CCS, CCT2, CCT3, CCT4, CCT5, CCT6A, CCT6B, CCZ1B, CCZ1P1, CD2BP2, CD320, CD55, CDC123, CDC14B, CDC20, CDC20-DT, CDC25A, CDC26,
CDC37, CDC37L1, CDC37L1-DT, CDC42, CDC42SE1, CDC45, CDC50A, CDC6, CDCA2, CDCA3, CDCA5, CDH13-AS2, CDHR3, CDIN1, CDIPT, CDIPTOSP, CDK11A, CDK12, CDK13, CDK16, CDK17, CDK19, CDK5, CDK5RAP1, CDK5RAP2,
CDK5RAP3, CDK6, CDK6-AS1, CDK7, CDK8, CDKAL1, CDKL3, CDKN2A, CDKN2AIP, CDKN2C, CDKN2D, CDNF, CDON, CDR2, CDR2-DT, CDS2, CDV3, CEACAM7, CELSR3, CENPE, CENPH, CENPK, CENPL, CENPM, CENPO,
CENPP, CENPQ, CENPT, CENPU, CENPX, CEP104, CEP128, CEP162, CEP164, CEP170, CEP192, CEP250, CEP290, CEP41, CEP44, CEP57L1, CEP63, CEP70, CEP76, CEP78, CEP83, CEP83-DT, CEP95, CEPT1, CERK,
CETN2, CETN3, CFAP119, CFAP20, CFAP298, CFAP298-TCP10L, CFAP36, CFAP410, CFAP52, CFAP57, CFAP61, CFAP68, CFAP70, CFAP74, CFAP96, CFAP99, CFDP1, CFL1, CGGBP1, CHAC1, CHCHD1, CHCHD3, CHCHD4, CHCHD5, CHCHD6,
CHD1, CHD2, CHD3, CHD8, CHD9NB, CHEK1, CHFR, CHIC1, CHLSN, CHM, CHMP1B, CHMP2A, CHMP3, CHMP4A, CHMP4B, CHMP7, CHORDC1, CHPF2, CHRNB1, CHTOP, CHURC1, CHURC1-FNTB, CIAO1, CIAO2A, CIDECP1,
CIP2A, CIRBP, CIRSR, CKMT2-AS1, CKS1B, CKS2, CLCF1, CLCN3, CLCN6, CLDN2, CLDN4, CLDND1, CLEC16A, CLHC1, CLIC1, CLK1, CLK2, CLN3, CLNS1A, CLP1, CLPB, CLPP, CLPTM1, CLPX, CLRN3,
CLSTN1, CLTA, CLUH, CMC1, CMPK1, CNDP2, CNEP1R1, CNIH4, CNNM2, CNOT10, CNOT12, CNOT2, CNOT4, CNOT6, CNOT7, CNOT8, CNPY2, CNTD1, CNTRL, CNTROB, COA1, COA3, COA4, COA5, COA6,
COA6-AS1, COG1, COG2, COG3, COG5, COG6, COG8, COIL, COL4A2, COMMD1, COMMD10, COMMD3, COMMD4, COMMD6, COMMD9, COP1, COPA, COPE, COPG1, COPS3, COPS4, COPS5, COPS7A, COPS7B, COPS8,
COPS8-DT, COPZ1, COQ10A, COQ4, COQ8B, CORO1C, CORO7, COX10, COX10-DT, COX11, COX14, COX15, COX16, COX18, COX6A1, COX6B1, COX6B2, COX6C, COX7A2, COX7C, COXFA4, CPB2-AS1, CPEB3, CPEB4, CPNE1,
CPNE8, CPOX, CPSF2, CPSF3, CPSF4, CPVL, CRACR2B, CRADD, CRAMP1, CRAT, CRB3, CREB3, CREB3L4, CREBL2, CREBRF, CRIPT, CRNKL1, CROCCP2, CRTC2, CRTC3-AS1, CRYBB2P1, CRYBG1, CRYBG2, CRYZ, CS,
CSAD, CSE1L-DT, CSNK1A1, CSNK1G1, CSNK1G3, CSNK2A1, CSPP1, CSRNP2, CSTF1, CSTF2T, CSTF3, CSTF3-DT, CTDNEP1, CTDP1, CTDSP2, CTDSPL2, CTNNBL1, CTNS, CTR9, CTSC, CTU1, CUEDC2, CUL2, CUL3, CUL5,
CUL7, CUTC, CWC15, CWC22, CWC25, CWC27, CWF19L1, CWF19L2, CXCL3, CXXC1, CYB561D2, CYB5B, CYB5D2, CYB5R4, CYCS, CYLD, CYP2R1, CYP39A1, CYP4F12, CYP51A1, CYP51A1-AS1, CYREN, CYTIP, CZIB, CZIB-DT,
DAB2IP, DAD1, DALRD3, DAP3, DARS1, DARS1-AS1, DARS2, DAXX, DAZAP2, DBF4, DBF4B, DBP, DCAF1, DCAF12, DCAF13, DCAF16, DCAF17, DCAF6, DCAF7, DCAF8, DCAKD, DCBLD1, DCDC1, DCP1A, DCP1B,
DCTN2, DCTN3, DCTN5, DCUN1D3, DCUN1D4, DCUN1D5, DDA1, DDB2, DDIT3, DDIT4-AS1, DDOST, DDX17, DDX18, DDX19A, DDX19A-DT, DDX19B, DDX21, DDX23, DDX27, DDX39A, DDX3X, DDX3Y, DDX42, DDX46, DDX47,
DDX49, DDX5, DDX52, DDX54, DDX59, DDX60L, DECR1, DEDD2, DELE1, DENND2B, DENND4A, DENND5B-AS1, DENR, DEPDC1-AS1, DEPDC4, DEPDC5, DEPTOR, DESI1, DESI2, DET1, DFFA, DFFB, DGCR8, DGKA, DGKE,
DGKH, DGLUCY, DGUOK, DHDDS, DHODH, DHPS, DHRS1, DHRS4-AS1, DHTKD1, DHX33, DHX38, DHX40, DHX57, DHX8, DIABLO, DIAPH3, DIDO1, DIMT1, DIP2C-AS1, DIPK2A, DIS3, DKK1, DLAT, DLG2, DLL4,
DMAC2, DMAP1, DMTF1, DMTF1-AS1, DMXL1, DMXL2, DNAAF10, DNAAF19, DNAAF4, DNAAF4-CCPG1, DNAAF8, DNAH2, DNAH6, DNAI4, DNAI7, DNAJA1, DNAJA3, DNAJB11, DNAJB12, DNAJB4, DNAJC11, DNAJC14, DNAJC16, DNAJC17, DNAJC18,
DNAJC19, DNAJC2, DNAJC21, DNAJC24, DNAJC25, DNAJC25-GNG10, DNAJC27, DNAJC27-AS1, DNAJC28, DNAJC30, DNAJC7, DNAJC8, DNAJC9-AS1, DNASE2, DNM1L, DNM2, DNMBP, DNMBP-AS1, DNTTIP1, DOC2A, DOCK4, DOHH, DPAGT1, DPCD, DPF2,
DPH1, DPH2, DPH3, DPH5, DPH5-DT, DPM1, DPM2, DPM3, DPP3, DPP8, DPP9, DPY19L4, DPY30, DR1, DRAM2, DRC4, DRG1, DRG2, DSE, DSG1-AS1, DST, DSTYK, DTD1, DTD2, DTWD1,
DTWD2, DUS2, DUS3L, DUS4L, DUSP12, DUSP19, DUSP6, DUT, DVL2, DYNC1I2, DYNC2I1, DYNC2I2, DYNC2LI1, DYNLRB2, DYNLT2, DYRK4, DZANK1, DZIP3, E2F2, E2F3, E2F7, E4F1, EAPP, EARS2, EBAG9,
EBLN3P, EBNA1BP2, ECD, ECH1, ECHDC1, ECM2, EDC3, EDEM2, EDEM3, EED, EEF1A1P23, EEF1AKMT3, EEF1B2, EEF1E1, EEF1G, EEPD1, EFCAB7, EFHB, EFHD1, EFNA1, EFTUD2, EGFR, EHBP1, EHD1, EHD2,
EHHADH, EHMT2, EID1, EIF1, EIF1AD, EIF1AY, EIF1B, EIF2A, EIF2AK1, EIF2AK4, EIF2B1, EIF2B2, EIF2B3, EIF2B4, EIF2D, EIF2S2, EIF2S3, EIF3B, EIF3D, EIF3E, EIF3F, EIF3G, EIF3H, EIF3I, EIF3J,
EIF3J-DT, EIF3K, EIF3M, EIF4A3, EIF4B, EIF4E, EIF4EBP3, EIF4ENIF1, EIF5, EIF5A, EIF5B, EIF6, EIPR1, ELAC2, ELF1, ELF3, ELL, ELOC, ELOVL2, ELOVL2-AS1, ELP3, ELP5, ELP6, EMC1, EMC1-AS1,
EMC3, EMC4, EMC6, EMC7, EMC9, EME1, EMG1, EMG1-1, EML6, EMP1, EMSY, EMSY-DT, ENDOG, ENKUR, ENOPH1, ENOX2, ENPP3, ENSG00000004866, ENSG00000100101, ENSG00000105793, ENSG00000111780, ENSG00000115239, ENSG00000116957, ENSG00000119812, ENSG00000120341,
ENSG00000120709, ENSG00000130703, ENSG00000139323, ENSG00000140650, ENSG00000141979, ENSG00000144455, ENSG00000144785, ENSG00000145391, ENSG00000145979, ENSG00000154874, ENSG00000158169, ENSG00000163156, ENSG00000166272, ENSG00000166848, ENSG00000167774, ENSG00000167807, ENSG00000168852, ENSG00000169093, ENSG00000176222, ENSG00000176700, ENSG00000180385, ENSG00000181222, ENSG00000184220, ENSG00000186184, ENSG00000186301,
ENSG00000188365, ENSG00000196096, ENSG00000196295, ENSG00000196605, ENSG00000197182, ENSG00000197912, ENSG00000198948, ENSG00000203441, ENSG00000203546, ENSG00000204055, ENSG00000205464, ENSG00000205622, ENSG00000206828, ENSG00000212127, ENSG00000213904, ENSG00000214347, ENSG00000214439, ENSG00000214900, ENSG00000215067, ENSG00000215154, ENSG00000219993, ENSG00000222448, ENSG00000223473, ENSG00000223508, ENSG00000223635,
ENSG00000223745, ENSG00000223797, ENSG00000224032, ENSG00000224043, ENSG00000224366, ENSG00000224467, ENSG00000224505, ENSG00000224647, ENSG00000224666, ENSG00000224897, ENSG00000225205, ENSG00000225760, ENSG00000225969, ENSG00000226330, ENSG00000226419, ENSG00000226472, ENSG00000226580, ENSG00000226856, ENSG00000227036, ENSG00000227540, ENSG00000227671, ENSG00000227755, ENSG00000227775, ENSG00000228015, ENSG00000228144,
ENSG00000228175, ENSG00000228274, ENSG00000228293, ENSG00000228327, ENSG00000228350, ENSG00000228624, ENSG00000228737, ENSG00000228791, ENSG00000229143, ENSG00000229155, ENSG00000229473, ENSG00000229582, ENSG00000230124, ENSG00000230185, ENSG00000230530, ENSG00000230658, ENSG00000230955, ENSG00000231154, ENSG00000231170, ENSG00000231294, ENSG00000231770, ENSG00000231840, ENSG00000232098, ENSG00000232104, ENSG00000232445,
ENSG00000233396, ENSG00000233672, ENSG00000233797, ENSG00000234076, ENSG00000234494, ENSG00000234678, ENSG00000234690, ENSG00000235214, ENSG00000235354, ENSG00000235790, ENSG00000235944, ENSG00000236021, ENSG00000236200, ENSG00000236514, ENSG00000236617, ENSG00000236643, ENSG00000237054, ENSG00000237945, ENSG00000238279, ENSG00000239523, ENSG00000239969, ENSG00000240050, ENSG00000240790, ENSG00000240875, ENSG00000241990,
ENSG00000243024, ENSG00000243766, ENSG00000244036, ENSG00000244619, ENSG00000244879, ENSG00000245281, ENSG00000245750, ENSG00000245910, ENSG00000245958, ENSG00000246250, ENSG00000246560, ENSG00000247199, ENSG00000247844, ENSG00000248101, ENSG00000248925, ENSG00000249345, ENSG00000249494, ENSG00000249572, ENSG00000250061, ENSG00000250222, ENSG00000250299, ENSG00000250522, ENSG00000250770, ENSG00000250938, ENSG00000251298,
ENSG00000251445, ENSG00000252211, ENSG00000253320, ENSG00000253552, ENSG00000253582, ENSG00000253603, ENSG00000253695, ENSG00000254286, ENSG00000254635, ENSG00000254678, ENSG00000254692, ENSG00000254732, ENSG00000254762, ENSG00000255073, ENSG00000255104, ENSG00000255139, ENSG00000255198, ENSG00000255254, ENSG00000255292, ENSG00000255439, ENSG00000255508, ENSG00000255513, ENSG00000255517, ENSG00000255568, ENSG00000255663,
ENSG00000255823, ENSG00000255966, ENSG00000256030, ENSG00000256128, ENSG00000256164, ENSG00000256206, ENSG00000256377, ENSG00000256514, ENSG00000256646, ENSG00000256825, ENSG00000256843, ENSG00000256861, ENSG00000256950, ENSG00000256966, ENSG00000257155, ENSG00000257303, ENSG00000257379, ENSG00000257512, ENSG00000257800, ENSG00000257830, ENSG00000257839, ENSG00000258017, ENSG00000258325, ENSG00000258446, ENSG00000258457,
ENSG00000258674, ENSG00000258677, ENSG00000258704, ENSG00000258924, ENSG00000258957, ENSG00000259054, ENSG00000259080, ENSG00000259088, ENSG00000259132, ENSG00000259242, ENSG00000259349, ENSG00000259354, ENSG00000259522, ENSG00000259595, ENSG00000259637, ENSG00000259641, ENSG00000259826, ENSG00000259827, ENSG00000259867, ENSG00000259943, ENSG00000260000, ENSG00000260101, ENSG00000260219, ENSG00000260352, ENSG00000260404,
ENSG00000260475, ENSG00000260519, ENSG00000260526, ENSG00000260537, ENSG00000260572, ENSG00000260608, ENSG00000260735, ENSG00000260778, ENSG00000260924, ENSG00000260927, ENSG00000261002, ENSG00000261067, ENSG00000261071, ENSG00000261242, ENSG00000261348, ENSG00000261420, ENSG00000261423, ENSG00000261459, ENSG00000261553, ENSG00000261832, ENSG00000261886, ENSG00000262099, ENSG00000262304, ENSG00000262587, ENSG00000262633,
ENSG00000262660, ENSG00000262728, ENSG00000262879, ENSG00000263307, ENSG00000263809, ENSG00000263884, ENSG00000263917, ENSG00000264187, ENSG00000264920, ENSG00000265818, ENSG00000266575, ENSG00000266904, ENSG00000266969, ENSG00000267001, ENSG00000267059, ENSG00000267140, ENSG00000267179, ENSG00000267191, ENSG00000267228, ENSG00000267261, ENSG00000267314, ENSG00000267416, ENSG00000267475, ENSG00000267477, ENSG00000267530,
ENSG00000267618, ENSG00000267676, ENSG00000267740, ENSG00000268061, ENSG00000268400, ENSG00000268750, ENSG00000268790, ENSG00000268858, ENSG00000269026, ENSG00000269038, ENSG00000269054, ENSG00000269307, ENSG00000269476, ENSG00000269590, ENSG00000269859, ENSG00000269921, ENSG00000270024, ENSG00000270136, ENSG00000270269, ENSG00000270316, ENSG00000270332, ENSG00000270344, ENSG00000270673, ENSG00000271040, ENSG00000271361,
ENSG00000271538, ENSG00000271741, ENSG00000271784, ENSG00000271849, ENSG00000271853, ENSG00000271888, ENSG00000271918, ENSG00000271991, ENSG00000272086, ENSG00000272145, ENSG00000272146, ENSG00000272192, ENSG00000272195, ENSG00000272273, ENSG00000272277, ENSG00000272459, ENSG00000272524, ENSG00000272525, ENSG00000272556, ENSG00000272617, ENSG00000272645, ENSG00000272662, ENSG00000272663, ENSG00000272677, ENSG00000272752,
ENSG00000272801, ENSG00000272869, ENSG00000272921, ENSG00000272994, ENSG00000273004, ENSG00000273015, ENSG00000273179, ENSG00000273184, ENSG00000273217, ENSG00000273269, ENSG00000273297, ENSG00000273341, ENSG00000273345, ENSG00000273433, ENSG00000273654, ENSG00000273674, ENSG00000274259, ENSG00000274430, ENSG00000274605, ENSG00000274760, ENSG00000275198, ENSG00000275674, ENSG00000276609, ENSG00000276784, ENSG00000277108,
ENSG00000277553, ENSG00000277583, ENSG00000277602, ENSG00000277966, ENSG00000278013, ENSG00000278020, ENSG00000278952, ENSG00000279022, ENSG00000279029, ENSG00000279048, ENSG00000279114, ENSG00000279140, ENSG00000279257, ENSG00000279259, ENSG00000279306, ENSG00000279407, ENSG00000279584, ENSG00000279809, ENSG00000279840, ENSG00000279865, ENSG00000279901, ENSG00000279962, ENSG00000279988, ENSG00000280129, ENSG00000280138,
ENSG00000280161, ENSG00000280331, ENSG00000280367, ENSG00000280426, ENSG00000280440, ENSG00000281010, ENSG00000281311, ENSG00000281348, ENSG00000281501, ENSG00000282278, ENSG00000282682, ENSG00000282836, ENSG00000283142, ENSG00000283189, ENSG00000283352, ENSG00000283525, ENSG00000283549, ENTPD1-AS1, ENTPD3-AS1, ENTR1, ENTREP3, ENY2, EOLA1, EOLA1-DT, EOLA2,
EOLA2-DT, EPC1, EPC1-AS1, EPC2, EPCAM, EPCIP-AS1, EPDR1, EPG5, EPM2A, EPM2A-DT, EPRS1, EPS15, EPS15L1, EPS8, ERAL1, ERAP1, ERBB2, ERBB3, ERCC4, ERCC5, ERCC6L2, ERCC6L2-AS1, ERFL, ERG28, ERGIC2,
ERH, ERI1, ERI2, ERI3, ERLEC1, ERLIN2, ERMARD, ERP29, ERP44, ERVK3-1, ESCO1, ESCO2, ESD, ESF1, ESPL1, ESRP1, ESRRA, ESS2, ESYT1, ESYT2, ETF1, ETFB, ETFBKMT, ETFDH, ETFRF1,
ETNK1-DT, ETS2, ETV2, EVA1A-AS, EVI5, EVI5L, EVPL, EWSR1, EXD2, EXO1, EXOC1, EXOC4, EXOC5, EXOC6B, EXOC8, EXOSC2, EXOSC3, EXOSC4, EXOSC5, EXOSC8, EXOSC9, EXPH5, FAABTP, FAAP100, FADS2,
FAF1, FAHD1, FAHD2A, FAIM, FAM111A, FAM111A-DT, FAM114A2, FAM117A, FAM133B, FAM149B1, FAM151B-DT, FAM156A, FAM168A, FAM185A, FAM187A, FAM193A, FAM193B, FAM216A, FAM220A, FAM222B, FAM227A, FAM227B, FAM228B, FAM234A, FAM32A,
FAM47E, FAM81A, FAM81B, FAM8A1, FAN1, FANCD2, FANCI, FANCM, FARS2, FARSA, FASTKD1, FASTKD2, FASTKD3, FASTKD4, FAU, FBXL12, FBXL13, FBXL17, FBXL19, FBXL19-AS1, FBXL5, FBXL9P, FBXO15, FBXO22, FBXO24,
FBXO30, FBXO33, FBXO34, FBXO34-AS1, FBXO36, FBXO38, FBXO4, FBXO41, FBXO45, FBXO46, FBXO48, FBXO5, FBXO8, FBXO9, FBXW11, FBXW7, FBXW9, FCF1, FCRLB, FCSK, FDPS, FDX2, FDXACB1, FDXR, FEM1A,
FEM1B, FEM1C, FEN1, FER, FERMT1, FERRY3, FGD4, FGD6, FGFR1OP2, FGFR4, FGGY, FHIP1B, FHIP2B, FHIT, FIBP, FIG4, FIGNL1, FIP1L1, FIRRM, FIS1, FITM2, FIZ1, FKBP11, FKBP15, FKBP2,
FKBP3, FKBP4, FKBPL, FKTN, FKTN-AS1, FLAD1, FLCN, FLOT1, FLVCR1, FLVCR1-DT, FLYWCH1, FMC1, FMN1, FNBP4, FNIP1, FNTB, FOCAD-AS1, FOS, FOSB, FOXA3, FOXD1, FOXJ3, FOXK2, FOXM1, FOXN3,
FOXRED1, FRAT1, FRG1, FRG1-DT, FRG1HP, FRK, FRMD5, FRMD6, FRS2, FSIP1, FTO, FTSJ1, FTSJ3, FUBP1, FUBP3, FUCA2, FUS, FUT4, FUZ, FXR2, FYCO1, FYRD1, FZD1, FZD2, FZD3,
FZD9, FZR1, G2E3, G3BP1, G6PC3, G6PD, GAB1, GABARAP, GABARAPL1, GABPA, GABPB1, GABPB2, GADD45A, GADD45B, GAL3ST1, GALE, GALK2, GALM, GALNT12, GALNT4, GAN, GANAB, GANC, GAPDH, GAR1,
GAR1-DT, GARS1, GART, GAS2L3, GAS5, GATAD2A, GATB, GATC, GATM, GBA1, GBA2, GCA, GCC2, GCDH, GCHFR, GCLC, GDAP1, GDAP2, GDF5, GDF9, GEMIN2, GEMIN6, GET3, GFI1B, GFM1,
GFM2, GFOD2, GFUS, GGA1, GGA3, GGCT, GGCX, GGH, GHITM, GID4, GID8, GIGYF2, GIHCG, GIN1, GINS1, GINS3, GIPC1, GIPC2, GIRGL, GIT2, GK5, GLB1L, GLCCI1, GLI1, GLIPR1L2,
GLO1, GLOD4, GLRX5, GLS2, GLT8D1, GLT8D2, GLUD1P3, GLYCTK, GMCL1, GMDS, GMFB, GMNN, GMPPA, GMPR2, GNAI3, GNAL, GNB1L, GNB2, GNL1, GNL3, GNRHR2, GNS, GOLGA3, GOLGA4, GOLGB1,
GOLIM4, GOLT1B, GON4L, GON7, GOPC, GORAB, GORAB-AS1, GORASP1, GOSR1, GOSR2, GOT1, GOT1-DT, GPALPP1, GPAM, GPAT4, GPATCH2, GPATCH3, GPATCH4, GPATCH8, GPBP1, GPBP1L1, GPHN, GPI, GPKOW, GPN1,
GPN2, GPN3, GPNMB, GPR108, GPR137, GPR19, GPR35, GPR39, GPR85, GPRC5A, GPRC5C, GPRC5D-AS1, GPSM3, GPT2, GPX2, GRB7, GRK4, GRK6, GRM6, GRPEL1, GRPEL2, GRWD1, GSAP, GSE1, GSK3A,
GSK3B-DT, GSPT1, GSS, GSTA4, GSTCD, GSTK1, GSTO2, GSTZ1, GTF2A1, GTF2A1-AS1, GTF2A2, GTF2B, GTF2F1, GTF2F2, GTF2H1, GTF2H3, GTF2H4, GTF2IP12, GTF2IRD1P1, GTF3C1, GTF3C3, GTF3C5, GTF3C6, GTPBP1, GTPBP2,
GTPBP3, GTPBP4, GUCD1, GUF1, GUK1, GUSB, GUSBP1, GUSBP11, GYS1, H1-2, H2AC10P, H2AC12, H2AC15, H2AC20, H2AC21, H2BC10, H2BC12, H2BC15, H2BC21, H2BC6, H3-3B, H3C12, H3C8, H4C1, H4C16,
H4C4, HACD2, HACL1, HAGH, HARS1, HARS2, HASPIN, HAT1, HAX1, HBP1, HBS1L, HCFC1, HCFC1R1, HCFC2, HCP5, HDAC2, HDAC4, HDAC4-AS1, HDAC6, HDAC8, HDHD5, HDLBP, HEATR1, HEATR5A, HEATR5A-DT,
HEATR6, HECTD1, HECTD2, HECTD3, HEG1, HELB, HELQ, HELZ, HEMK1, HEMK2, HEPH, HERC1, HEXIM2, HIBADH, HIBCH, HIF1A, HIF1AN, HIGD2B, HIKESHI, HILPDA, HILPDA-AS1, HINT3, HIPK1, HIPK1-AS1, HIRIP3,
HK1, HLCS-AS1, HM13, HMBOX1, HMBS, HMG20A, HMG20B, HMGA2, HMGB3P22, HMGCR, HMGXB3, HMOX2, HNF1A-AS1, HNF4A, HNMT, HNRNPA0, HNRNPD, HNRNPDL, HNRNPF, HNRNPL, HNRNPR, HNRNPUL1, HNRNPUL2, HNRNPUL2-BSCL2, HOMER1,
HOMER2, HOXA-AS3, HOXA10, HOXA10-HOXA9, HOXA13, HOXA3, HOXA9, HOXC6, HPS4, HPS5, HRCT1, HRH1, HRK, HS2ST1, HS3ST1, HSBP1, HSD11B1L, HSD17B11, HSD17B12, HSD17B2, HSD17B4, HSDL2, HSP90AB1, HSP90B1, HSPA13,
HSPA14, HSPA4L, HSPA9, HSPB6, HSPB9, HSPBP1, HSPD1, HSPE1, HSPE1-MOB4, HSPH1, HTD2, HTR7P1, HTRA2, HUS1, HYAL2, HYAL3, HYCC1, HYCC2, IARS1, IBTK, ICAM3, ICE1, ICE2, ID1, ID2,
ID2-AS1, IDE, IDH1, IDH1-AS1, IDH3B, IDI1, IER2, IER3IP1, IFI27L1, IFNAR1, IFRD1, IFRD2, IFT122, IFT140, IFT172, IFT20, IFT38, IFT46, IFT52, IFT70A, IFT70B, IFT74, IFT88, IFTAP, IGF2BP3,
IGFL2, IGFL2-AS1, IK, IKBKG, IL23A, IL32, IL4I1, IL6R, ILF3, ILF3-DT, ILRUN, IMP3, IMPDH2, ING3, ING4, INIP, INO80, INO80B, INO80B-WBP1, INO80C, INO80E, INSIG2, INTS12, INTS13, INTS14,
INTS2, INTS3, INTS4, INTS8, INTS9, INVS, IP6K2, IPO11, IPO13, IPO4, IPO7, IPO8, IPPK, IQCH, IQCH-AS1, IQCK, IQGAP2, IQGAP3, IRAK1BP1, IRF2BP1, IRF2BPL, IRF3, IRF6, IRF7, IRF9,
IRGQ, ISG20, ISG20L2, ISY1, ISY1-RAB43, ITFG2, ITFG2-AS1, ITGA3, ITGAE, ITGAV, ITGB1BP1, ITGB3BP, ITGB5, ITPA, ITPKC, ITPR1, ITPR1-DT, ITPRIP, IVD, IVNS1ABP, JADE1, JAGN1, JARID2, JMJD1C, JMJD6,
JOSD2, JPX, JRKL, JTB, KANK1, KANSL1, KANSL1L, KANSL2, KANSL3, KARS1, KAT2A, KAT5, KAT7, KATNB1, KATNIP, KBTBD2, KBTBD4, KBTBD6, KBTBD6-DT, KBTBD7, KBTBD8, KCNC3, KCNK1, KCNK6, KCNN4,
KCTD10, KCTD14, KCTD16, KCTD21, KCTD21-AS1, KCTD5, KCTD7, KCTD9, KDM1A, KDM3A, KDM4B, KDM4C, KDM4D, KDM5A, KDM5C, KDM6B, KDM8, KDSR, KGD4, KHDC4, KIAA0753, KIAA0825, KIAA1143, KIAA1191, KIAA1328,
KIAA1586, KIAA1958, KICS2, KIF11, KIF13B, KIF14, KIF15, KIF18A, KIF20A, KIF20B, KIF2C, KIF9, KIFAP3, KIFBP, KIFC1, KIFC3, KIN, KLC4, KLHDC10, KLHDC3, KLHDC8B, KLHDC9, KLHL18, KLHL20, KLHL22,
KLHL28, KLHL7, KLK10, KMT2B, KNOP1, KNSTRN, KNTC1, KPNA2, KPNA3, KPNA4, KPNB1, KPNB1-DT, KPTN, KRABD3, KREMEN1, KREMEN2, KRIT1, KRR1, KRT15, KRT8, KRT80, KRTCAP2, KTI12, KTN1, KXD1,
KYAT1, KYAT3, L3MBTL2, LACTB, LACTB2, LAMA3, LAMB3, LAMP1, LAMTOR1, LAMTOR2, LAMTOR3, LAMTOR5, LAMTOR5-AS1, LANCL2, LARP1, LARP4, LARP7, LARS1, LARS2, LAS1L, LASP1, LAT, LBHD1, LCDR, LCLAT1
